autosomal dominant cerebellar ataxia
Rattus norvegicus, Rat Genome Database disease ontology annotations

A cerebellar ataxia that has material basis in autosomal dominant inheritance.

Identifier: DOID:1441
Parent terms: is a autosomal dominant disease; is a cerebellar ataxia
Child terms with annotated genes: spinocerebellar ataxia 5 (1); spinocerebellar ataxia 1 (1); spinocerebellar ataxia 2 (1); spinocerebellar ataxia 6 (1); spinocerebellar ataxia 4 (1); spinocerebellar ataxia 7 (1); spinocerebellar ataxia 10 (1); spinocerebellar ataxia 11 (1); spinocerebellar ataxia 12 (1); spinocerebellar ataxia 13 (1); spinocerebellar ataxia 14 (1); spinocerebellar ataxia 15 (2); spinocerebellar ataxia 17 (9); autosomal dominant cerebellar ataxia, deafness and narcolepsy (1); spinocerebellar ataxia 19/22 (2); spinocerebellar ataxia 21 (1); spinocerebellar ataxia 23 (1); spinocerebellar ataxia 25 (1); spinocerebellar ataxia 26 (1); spinocerebellar ataxia 27A (1); spinocerebellar ataxia 28 (1); spinocerebellar ataxia 29 (1); spinocerebellar ataxia 31 (1); spinocerebellar ataxia 34 (1); spinocerebellar ataxia 35 (1); spinocerebellar ataxia 36 (1); spinocerebellar ataxia 37 (1); spinocerebellar ataxia 38 (1); spinocerebellar ataxia 40 (1); GRID2-related spinocerebellar ataxia (1); nonprogressive cerebellar ataxia with mental retardation (6); dentatorubral-pallidoluysian atrophy (1); spinocerebellar ataxia 27B (1); spinocerebellar ataxia 44 (1); spinocerebellar ataxia 45 (2); spinocerebellar ataxia 46 (2); cerebellar ataxia type 42 (1); cerebellar ataxia type 47 (1); cerebellar ataxia type 41 (1); cerebellar ataxia type 43 (1); cerebellar ataxia type 48 (1); Machado-Joseph disease (5); Spinocerebellar Ataxia 49 (1); Spinocerebellar Ataxia 50 (2); Spinocerebellar Ataxia 51 (1); Spinocerebellar Ataxia 42, Early-Onset, Severe, with Neurodevelopmental Deficits (1)
Evidence codes: ISO sequence orthology

Genes annotated directly (6):
- Dync1h1 (dynein cytoplasmic 1 heavy chain 1): ISO from ClinVar PMID:17576681
- Ep300 (EP300 lysine acetyltransferase): ISO from ClinVar PMID:28492532
- Fat1 (FAT atypical cadherin 1): ISO from ClinVar PMID:26489027
- Itpr1 (inositol 1,4,5-trisphosphate receptor, type 1): ISO from ClinVar PMID:19423733
- Kif26b (kinesin family member 26B): ISO from ClinVar
- Mtcl1 (microtubule crosslinking factor 1): ISO from ClinVar PMID:23902687

Further genes annotated to more specific terms (63):
Afg3l2, Atn1, Atp5f1b, Atxn1, Atxn10, Atxn2, Atxn3, Atxn7, Bean1, Becn1, Cacna1a, Cacna1g, Camta1, Camta2, Ccdc88c, Cdh1, Dab1, Dnmt1, Eef2, Elovl4, Elovl5, Fat2, Fgf14, Grid2, Grm1,
Hmox1, Hspa5, Hspa8, Hyou1, Kcnc3, Kcnd3, Mme, Nid1, Nop56, Nptx1, Nqo1, P4hb, Pdia3, Pdyn, Pld3, Pnpt1, Ppp2r2b, Prdm16, Prkcg, Prx, Pum1, Rubcn, S100b, Samd9l, Slc18a2,
Slc9a1, Smyd3, Spg21, Sptbn2, Stub1, Tbp, Tgm6, Th, Thap11, Tmem240, Trpc3, Ttbk2, Zfhx3
